# fc-gamma receptor i complex

Organism: Homo sapiens
Source: Harmonizome dataset COMPARTMENTS Text-mining Protein Localization Evidence Scores
Set type: cellular component
Association: protein-cellular component associations from automated text-mining of biomedical literature
Measurement: association by text-mining

A protein complex composed of an Fc-gamma RI alpha chain and an Fc-epsilon RI gamma chain dimer with or without additional signaling components. The complex functions primarily as an activating receptor for IgG. (Gene Ontology, GO_0033000)

Genes (7):
- FCGR3A (Fc gamma receptor IIIa)
- FCGR2A (Fc gamma receptor IIa)
- ITGAL (integrin subunit alpha L)
- CR1 (complement C3b/C4b receptor 1 (Knops blood group))
- SYK (spleen associated tyrosine kinase)
- ITGAM (integrin subunit alpha M)
- CRP (C-reactive protein)
